# lysosomal membrane

Organism: Homo sapiens
Source: miEAA, miRPathDB GO Cellular component mature

microRNAs (5):
hsa-miR-1-3p, hsa-miR-128-3p, hsa-miR-155-5p, hsa-miR-30a-5p, hsa-miR-652-3p
